Gene list: PMC6100577 F3
Species: Homo sapiens
Database: Enrichr library PFOCR Pathways 2023
Study: PMC6100577
Set type: genes read from a pathway figure of a published paper
Resource: https://pfocr.wikipathways.org/

Genes (15):
RNF168 MDC1 LIG3 CDC25A BLM MDM2 ATM PARP2 BRCA2 BARD1 PARP1 CDC25C LIG1 CDK1 RNF8
